# CLN13 disease

Organism: Homo sapiens
Source: Orphanet rare diseases and associated genes

A rare neuronal ceroid lipofuscinosis characterized by adulthood-onset (11-65 years with the mean of 34 years) epilepsy, cognitive impairment, dementia with behavioral, neuropsychiatric, and movement disturbances. Facial dyskinesia and myoclonus epilepsy are commonly observed. Unspecified motor speech problems and akinetic mutism are also reported in some patients.

Associated genes (1):
- CTSF (cathepsin F): disease-causing germline mutation(s), PMID:21990111 PMID:22778232

Identifier: ORPHA:352709
Parent terms: is a Neuronal ceroid lipofuscinosis; is a Progressive myoclonic epilepsy
